# protein-DNA covalent cross-linking repair

Organism: Saccharomyces cerevisiae S288C
Source: Gene Ontology annotations
Aspect: biological process
Evidence codes: IBA biological aspect of ancestor; IDA direct assay; IEA electronic annotation

The removal of covalent cross-link between DNA and a protein.

Genes annotated directly (2):
- WSS1 (metalloendopeptidase WSS1): involved in, IDA PMID:24998930
- YMR114C (putative peptide hydrolase): involved in, IEA; IBA

Identifier: GO:0106300
Synonyms: resolution of protein-DNA covalent cross-linking
Parent terms: is a DNA repair
